Organism: Candida dubliniensis CD36
Source: Gene Ontology annotations
Aspect: molecular function
Evidence codes: IEA electronic annotation

Genes annotated directly: enables, IEA (33):
ALA1, CD36_01400, CD36_03790, CD36_11480, CD36_12110, CD36_28230, CD36_28550, CD36_60340, CD36_61150, CD36_73280, CD36_73300, CDC60, DED81, DPS1-1, FRS2, GLN4, GRS1, GUS1, ILS1, KRS1, MES1, MSF1, MSK1, MSM1, MST1,
MSW1, NAM2, PRS, SES1, THS1, TYS1, VAS1, WRS1

Further genes annotated to more specific terms (1):
HTS1

GO term: aminoacyl-tRNA ligase activity
Catalysis of the formation of aminoacyl-tRNA from ATP, amino acid, and tRNA with the release of diphosphate and AMP.
Identifier: GO:0004812
Synonyms: aminoacyl-tRNA synthetase activity
Parent terms: is a ligase activity, forming carbon-oxygen bonds; is a catalytic activity, acting on a tRNA
Child terms with annotated genes: alanine-tRNA ligase activity (1); glutamate-tRNA ligase activity (1); histidine-tRNA ligase activity (1); isoleucine-tRNA ligase activity (1); proline-tRNA ligase activity (1)
